Gene group: Cplca cuticle protein family (CPLCA)
Species: Drosophila melanogaster
Database: FlyBase gene groups
Identifier: FBgg0001175
Parent terms: subgroup of Cuticle protein families (CP)

Members (11):
CG13056, CG13044, CG13059, CG13063, retinin, CG13040, CG13042, CG4982, CG13041, CG13043, CG13060
